Organism: Caenorhabditis elegans
Source: WormBase anatomy annotations
Further genes annotated only to more specific terms: 337

Genes expressed here (94):
- clh-3 (Chloride channel protein;Chloride channel protein clh-3): WBPaper00004423 | enriched, WBPaper00061340
- nstp-4 (UDP-N-acetylglucosamine/UDP-N-acetylgalactosaminetransporter nstp-4): WBPaper00030855
- nfm-1 (FERM domain-containing protein): uncertain, WBPaper00050480
- mir-67 (pre-microRNA mir-67): WBPaper00036050
- etr-1 (RRM domain-containing protein): WBPaper00003747; WBPaper00038444 | enriched, WBPaper00061340
- ddr-1 (Discoidin domain-containing receptor A): WBPaper00041722 | enriched, WBPaper00061340
- hsp-3 (Heat shock 70 kDa protein C): WBPaper00031857
- ikke-1 (Inhibitor of nuclear factor kappa-B kinase epsilon subunit homolog 1): WBPaper00002318
- nhr-18 (Nuclear hormone receptor family member nhr-18): WBPaper00029055
- mps-2 (MiRP K channel accessory Subunit): WBPaper00025063; WBPaper00060702
- islo-1 (Interactor with SLO-1): WBPaper00035538 | enriched, WBPaper00061340
- dig-1 (Mesocentin): WBPaper00028377
- tax-6 (Serine/threonine-protein phosphatase 2B catalytic subunit): WBPaper00026729 | enriched, WBPaper00061340
- ceh-24 (Homeobox protein ceh-24): WBPaper00003015
- bkip-1 (BK channel Interacting Protein): WBPaper00037877
- endu-2 (EndoU domain-containing protein): WBPaper00055032
- kcnl-1 (Calmodulin-binding domain-containing protein): WBPaper00061002
- cpn-3 (Calponin-homology (CH) domain-containing protein): WBPaper00031003; WBPaper00038444 | enriched, WBPaper00061340
- cln-3.1 (Battenin): WBPaper00027030
- trp-1 (Transient receptor ion channel domain-containing protein;Transient-receptor-potential-like protein): WBPaper00002930 | enriched, WBPaper00061340
- mps-4 (MinK-related peptide, potassium channel accessory subunit protein 4): WBPaper00025063
- unc-89: WBPaper00024436 | enriched, WBPaper00061340
- ins-23 (putative insulin-like peptide alpha-type 3): WBPaper00042184
- ari-1.1 (E3 ubiquitin-protein ligase ari-1.1): WBPaper00027075
- dsc-1 (Homeobox protein dsc-1): WBPaper00026870 | enriched, WBPaper00061340
- sorb-1 (SH3 domain-containing protein;Sorbin and SH3 domain-containing protein 1 homolog): WBPaper00053155
- unc-9 (Innexin;Innexin unc-9): WBPaper00030879 | enriched, WBPaper00061340
- dyb-1 (Dystrobrevin-1): WBPaper00040459
- nas-32 (Zinc metalloproteinase nas-32): WBPaper00035910
- unc-87 (Protein unc-87): WBPaper00002036
- tag-30 (BTB domain-containing protein): WBPaper00003002
- R12E2.7 (uncharacterized protein): WBPaper00005281
- glb-26 (Globin-like protein 26): WBPaper00032254; WBPaper00041849 | enriched, WBPaper00061340
- hsp-4 (Endoplasmic reticulum chaperone BiP homolog;Heat shock 70 kDa protein D): WBPaper00031857
- myo-3 (Myosin-3): WBPaper00001014
- tor-1 (Torsin): WBPaper00044287
- aakg-3 (CBS domain-containing protein): WBPaper00031003
- smp-1 (Sema domain-containing protein;Semaphorin-1A): WBPaper00005258
- snf-6 (Sodium-dependent acetylcholine transporter): WBPaper00024304
- cdh-4 (Cadherin-4): WBPaper00027104; WBPaper00031584
- unc-15 (Paramyosin): WBPaper00001014
- unc-73 (CRAL-TRIO domain-containing protein;DH domain-containing protein;Rho guanine nucleotide exchange factor 26;Triple functional domain protein): WBPaper00026785
- klp-3 (Kinesin-like protein;Kinesin-like protein klp-3): uncertain, WBPaper00002848
- F55C7.2 (uncharacterized protein): WBPaper00024630
- stn-2 (PDZ domain-containing protein): WBPaper00032183 | enriched, WBPaper00061340
- pcm-1 (Protein-L-isoaspartate O-methyltransferase): WBPaper00032321
- pho-14 (Histidine acid phosphatase): WBPaper00031003 | enriched, WBPaper00061340
- ver-1 (Protein ver-1): WBPaper00005430
- gplb-1 (Glycoprotein hormone subunit beta domain-containing protein): WBPaper00065640 | enriched, WBPaper00061340
- ncx-2 (Calx-beta domain-containing protein;Sodium/calcium exchanger membrane region domain-containing protein): WBPaper00043925 | enriched, WBPaper00061340
- goa-1 (Guanine nucleotide-binding protein G(o) subunit alpha): WBPaper00002142
- exp-1 (Gamma-aminobutyric acid receptor exp-1): WBPaper00006173 | enriched, WBPaper00061340
- mrp-5 (Multidrug resistance-associated protein 5): WBPaper00005281
- hlh-2 (Helix-loop-helix protein hlh-2): WBPaper00002826 | enriched, WBPaper00061340
- F41E7.6 (Choline/carnitine acyltransferase domain-containing protein): WBPaper00005480
- glb-20 (GLOBIN domain-containing protein): WBPaper00032254 | enriched, WBPaper00061340
- egl-20 (Protein Wnt): WBPaper00055028 | enriched, WBPaper00061340
- rep-1 (Rab proteins geranylgeranyltransferase component A 1): WBPaper00032402
- pat-3 (Integrin beta pat-3): WBPaper00002179
- ins-27 (INSulin related): WBPaper00042184
- dhs-5 (putative oxidoreductase dhs-5): uncertain, WBPaper00027104
- gly-18 (GLYcosylation related): WBPaper00005030 | enriched, WBPaper00061340
- phaf-1 (PHAF1 protein T01G9.2): WBPaper00066888
- mec-1 (BPTI/Kunitz inhibitor domain-containing protein;CRE-MEC-1 protein;Papilin): WBPaper00024622 | enriched, WBPaper00061340
- unc-53 (Adapter protein unc-53;Calponin-homology (CH) domain-containing protein): WBPaper00005353
- ctn-1 (Alpha-catulin): WBPaper00036762; WBPaper00037625
- srd-32 (Serpentine receptor class delta-32): WBPaper00053510 | enriched, WBPaper00061340
- unc-1 (Band 7 domain-containing protein;Protein unc-1): WBPaper00030879 | enriched, WBPaper00061340
- slo-1 (BK channel;Calcium-activated potassium channel slo-1): WBPaper00036762 | enriched, WBPaper00061340
- sgcb-1 (Beta-sarcoglycan): WBPaper00027104; WBPaper00031003 | enriched, WBPaper00061340
- T12D8.9 (Protein PFC0760c-like): WBPaper00031003 | enriched, WBPaper00061340
- frpr-18 (FMRFamide peptide receptor frpr-18): WBPaper00050063
- plr-1 (putative E3 ubiquitin-protein ligase plr-1): WBPaper00046126 | enriched, WBPaper00061340
- mec-6 (Mechanosensory abnormality protein 6): WBPaper00005591
- pdi-6 (Protein disulfide-isomerase A6 homolog): WBPaper00031857
- aex-2 (G-protein coupled receptor aex-2): WBPaper00032261 | enriched, WBPaper00061340
- mig-14 (Protein wntless homolog): WBPaper00045530 | enriched, WBPaper00061340
- jph-1 (Junctophilin-1): WBPaper00005480; WBPaper00061313 | enriched, WBPaper00061340
- unc-93 (Putative potassium channel regulatory protein unc-93): WBPaper00006135 | enriched, WBPaper00061340
- mig-6 (Papilin): WBPaper00037071 | enriched, WBPaper00061340
- F08D12.7 (T20D4.11-like domain-containing protein): WBPaper00027104
- unc-50 (Protein unc-50): WBPaper00031010
- cca-1 (Voltage-dependent T-type calcium channel subunit alpha): WBPaper00025210
- ptl-1 (Microtubule-associated protein): WBPaper00032203
- arg-1 (Delta-like protein): WBPaper00029191; WBPaper00034675
- unc-64 (Syntaxin-1A homolog): WBPaper00003101
- unc-45 (UNC-45/Cro1/She4 central domain-containing protein): WBPaper00003891 | enriched, WBPaper00061340
- sup-10 (Putative potassium channel regulatory protein sup-10): WBPaper00006135 | enriched, WBPaper00061340
- tps-1 (Alpha,alpha-trehalose-phosphate synthase): WBPaper00061131
- hst-3.2 (Sulfotransferase domain-containing protein): uncertain, WBPaper00041895
- set-18 (Histone-lysine N-methyltransferase set-18): WBPaper00031003; WBPaper00038444 | enriched, WBPaper00061340
- zag-1 (Zinc finger E-box-binding homeobox protein zag-1): WBPaper00006104 | enriched, WBPaper00061340
- hlh-8 (Twist-related protein): WBPaper00003174 | enriched, WBPaper00061340
- zig-6 (Zwei Ig domain protein zig-6): WBPaper00031003

Genes expressed here: WBPaper00001497 (4):
hsp-16.2, hsp-16.41, hsp-16.48, hsp-16.1

Genes expressed here: WBPaper00038444 (5):
- T10B11.6 (Transmembrane protein 53)
- lgc-34 (Neurotransmitter-gated ion-channel ligand-binding domain-containing protein)
- cbpl-1 (Cortactin-binding protein-2 N-terminal domain-containing protein)
- aldo-1 (Fructose-bisphosphate aldolase 1)
- tns-1 (Tensin homolog)

Genes expressed here: enriched, WBPaper00061340 (490):
cpg-3 F36F2.1 Y43D4A.2 H10D18.5 Y73F8A.26 F25B5.3 hex-3 kin-32 R06A10.4 Y73E7A.3 plag-15 ric-7 nrf-5 H01G02.3 srh-177 F33E2.5 Y71A12C.2 usp-50 Y47G6A.15 wht-5 T22H2.4 Y97E10AR.4 F53A2.9 klp-11 K11D12.11
tag-196 unc-98 C07A9.9 kap-1 F01F1.3 srlf-23 mab-5 pfn-3 F49E10.4 pat-6 F30A10.11 sra-10 D2092.4 nob-1 R12B2.8 nhr-101 Y34B4A.4 F19F10.3 T01B4.3 F53B6.13 srh-30 T22C1.6 unc-2 K01A11.1 vab-23
nprt-1 act-4 C05D9.3 aak-1 fbxb-44 Y49E10.21 T06F4.1 dgk-4 cyp-23A1 F40G9.14 lpin-1 tsp-8 F26G1.10 unc-44 praf-3 W05F2.6 lin-17 M03D4.4 F36G3.2 mrck-1 F35D11.1 unc-105 K07E8.6 act-3 lido-6
twk-17 F40A3.6 F42E11.3 tni-1 pck-2 F43B10.1 T22C1.1 W03F9.1 C44B12.3 C54E10.6 snr-7 tag-307 bus-1 gst-40 tni-3 ddo-3 F36F2.2 ceh-20 moc-3 ikb-1 F54E2.1 madd-2 strl-1 kel-1 fkb-5
far-2 kqt-1 lgc-30 Y72A10A.1 php-3 cest-12 T02C1.1 sup-9 unc-112 nssp-85 sri-11 R02E4.2 tlp-1 unc-54 F19C7.2 Y87G2A.18 Y111B2A.12 F19C7.3 M110.10 lbp-3 K02D10.3 egl-15 W05B10.4 dip-2 sri-62
Y57G7A.11 psa-3 ptp-4A2 dbd-10 F21C10.3 cars-1 Y36E3A.2 ZC247.1 fut-6 tsr-1 rnr-2 vab-9 scbp-2 cog-1 lgc-35 F13G3.10 C32D5.4 flh-1 R07G3.8 ttr-6 mlcd-1 fipr-20 lact-7 Y106G6D.3 ZC487.2
nid-1 stau-1 mtm-9 cnd-1 exos-9 lst-5 ndx-8 lev-11 mlp-1 T05A7.13 srr-9 W04A4.6 B0310.1 act-1 K05B2.2 mlc-3 tent-5 txt-14 F49F1.14 polg-1 K08C9.5 Y45F10B.13 spp-15 H12D21.9 Y39B6A.37
C44B12.9 zyx-1 usp-46 ari-1.2 gmeb-1 F39H12.3 fbxa-137 zig-1 W04B5.5 fbxb-77 ZC477.3 unc-132 T23B5.3 M03A8.3 ttyh-1 F44E5.2 F54D5.7 hot-7 C14B4.2 Y57G11C.40 Y102E9.5 fum-1 gras-1 sru-9 Y45G5AL.1
R05F9.7 slc-9B.1 rsu-1 ccg-1 lin-7 T01E8.1 H09F14.1 impt-1 xbp-1 F41E6.7 hip-1 K01A2.4 nmrk-1 C32E12.4 prkl-1 nhl-1 C56G2.15 str-141 T07D3.9 T16G12.4 par-6 anmt-2 rab-7 C08F1.12 C08G9.1
C08F1.8 C49C8.2 F22E12.3 cwn-1 F07A11.4 col-90 C24H12.6 hsf-1 F46H5.3 unc-59 Y20F4.4 ZK909.6 T28F4.3 F15A4.10 C43C3.4 C13F10.1 acdh-4 C46C11.3 pxn-1 nssp-56 npr-39 D1054.1 C33D9.8 F36F2.8 gpx-6
rpap-2 fbxc-29 mls-1 Y9D1A.1 W08A12.3 ire-1 Y52B11A.3 timm-17B.2 insc-1 W03G11.3 F28E10.5 lmn-1 Y75B7B.1 elli-1 mup-2 spon-1 R07E4.1 hsp-25 anmt-3 lam-1 F35B3.7 tsp-14 fbxc-19 taf-7.1 H25P19.1
Y106G6D.4 T23E7.2 B0563.8 acl-3 T02G5.14 Y37E11B.2 aho-3 lido-10 gei-15 snf-11 M110.3 C43E11.12 mlc-1 R03E9.2 frm-2 K04C1.3 C28A5.1 rbm-26 T08B2.15 F57G12.1 tag-72 soem-1 C03A3.1 spig-12 K02A6.3
flp-10 F54F12.2 nhr-226 mnp-1 Y82E9BR.20 nmur-3 gon-2 Y70C5C.1 cpg-4 let-268 unc-95 Y59C2A.1 gadr-6 F43G6.4 sqr-1 bgal-1 B0303.16 Y45G5AM.6 ubxn-3 fem-3 nurf-1 unc-78 lea-1 fbxl-5 gsa-1
kcc-2 F20H11.1 T19D2.3 F11A5.18 let-611 trx-4 R02D1.2 F41B5.1 ccb-1 unc-24 T23F2.5 ncs-3 W09G3.8 sqv-3 mlc-2 nlp-80 sup-18 T26H5.8 srh-69 cyp-33C12 lin-12 dli-1 B0379.1 math-4 C26D10.4
F40H6.5 lbp-1 wts-1 C17H11.1 C13E3.1 F47B8.3 srd-33 ZC247.2 ost-1 F40F9.10 pmk-3 C08F1.11 far-1 R05C11.4 F08G5.3 meic-1 F52D10.2 Y47G6A.5 glc-2 unc-83 trxr-1 Y41E3.8 mau-8 pat-9 pat-10
nkcc-1 C49A1.10 B0001.4 epi-1 hbl-1 test-1 vab-1 pign-1 Y66C5A.1 asd-2 hsp-12.3 cyp-35A5 srp-2 flap-1 dhp-2 C12D12.3 F37H8.5 Y44A6C.1 F58G1.2 C01G6.2 F27D4.6 tric-1B.1 endu-1 npr-28 arrd-14
tmd-2 E04F6.10 nlp-45 ubc-19 aqp-2 hot-5 acl-12 M60.4 chtb-3 cdap-2 W02B12.12 pqn-48 mig-2 eif-2Bdelta Y52B11A.4 timp-1 cab-1 F54A3.2 mca-1 pcyt-2.2 ocr-1 egl-23 F40G9.17 gfi-1 clec-233
VM106R.1 pat-4 F29B9.8 F54D5.17 Y60A3A.21 sgca-1 his-66 nep-25 clec-41 F08F3.1 cln-3.2 Y47H10A.4 F35A5.1 mif-3 F10G8.8 clc-3 mtcl-1 phac-1 spig-7 F44E5.3 hsp-70 lin-18 fath-1 unc-120 Y73B6BL.27
R11G10.3 Y44A6D.3 Y43F8C.6 cor-1 F35G12.12 B0403.3 Y57G11C.36 F52B10.3 F16B12.1 C01C4.3 unc-115 K11D12.7 him-4 F39B2.3 aptf-2 dyc-1 F44B9.2 C15C8.6 lit-1 plp-1 K08C7.7 clik-3 F15D3.9 F57B9.8 hsp-12.2
ags-3 ZK1073.2 ceh-99 rbc-2 sgn-1 ZK1290.5 rab-6.1 mom-2 ceh-34 ttr-10 pqbp-1.2 pigu-1 clik-1 B0261.8 F31E3.6

Structure: intestinal muscle
intestinal muscle cell, attach to intestine and body wall anterior to anus
Identifier: WBbt:0005796
Parent terms: is a body muscle cell; is a enteric muscle; part of intestine
Child terms with annotated genes: mu_int_R (118); mu_int_L (486)
